GO term: negative regulation of T cell extravasation
Species: Homo sapiens
Database: Gene Ontology annotations
Description: Any process that stops, prevents or reduces the frequency, rate or extent of T cell extravasation.
Identifier: GO:2000408
Synonyms: negative regulation of T lymphocyte extravasation; negative regulation of T-cell extravasation; negative regulation of T-lymphocyte extravasation
Parent terms: is a negative regulation of cellular extravasation; is a negative regulation of T cell migration; is a regulation of T cell extravasation
Regulates: negatively regulates T cell extravasation
Aspect: biological process
Evidence codes: IEA electronic annotation

Genes annotated directly (1):
- IL27RA (interleukin 27 receptor subunit alpha): involved in, IEA
